KIF21A
Homo sapiens, Harmonizome dataset NURSA Protein-Protein Interactions

kinesin family member 21A. This gene encodes a member of the KIF4 subfamily of kinesin-like motor proteins. The encoded protein is characterized by an N-terminal motor domain a coiled-coil stalk domain and a C-terminal WD-40 repeat domain. This protein may be involved in microtubule dependent transport. Mutations in this gene are the cause of congenital fibrosis of extraocular muscles-1. Alternate splicing results in multiple transcript variants.[provided by RefSeq, Mar 2010] (NCBI Entrez Gene Database, 55605)

Link: http://www.ncbi.nlm.nih.gov/gene/55605
Set type: interacting protein
Association: protein-protein associations by co-occurrence of proteins in complexes recovered using IP-MS
Measurement: protein complex by immuno-precipitation followed by mass spectrometry

Genes (9):
TPD52L2 ATM SNX25 CUL4B LGALS3 AASDH SGCZ ZNF728 CENPH
